# renal tubular acidosis

Organism: Homo sapiens
Source: Rat Genome Database disease ontology annotations
Evidence codes: EXP inferred from experiment; IAGP association of genotype and phenotype; ISO sequence orthology; ISS sequence or structural similarity

A renal tubular transport disease characterized by the accumulation of metabolically produced acids with elevated plasma chloride, hyperchloremic metabolic acidosis.

Genes annotated directly (11):
- ATP6V0A4 (ATPase H+ transporting V0 subunit a4): ISS from MouseDO | susceptibility, IAGP PMID:10973252
- ATP6V1B1 (ATPase H+ transporting V1 subunit B1): IAGP from ClinVar PMID:18368028 | susceptibility, IAGP PMID:9916796
- CTNS (cystinosin, lysosomal cystine transporter): IAGP from ClinVar PMID:12204010
- CTSB (cathepsin B): ISO PMID:7873730
- CYP11B1 (cytochrome P450 family 11 subfamily B member 1): ISO PMID:16495212
- CYP11B2 (cytochrome P450 family 11 subfamily B member 2): ISO PMID:16495212
- MEFV (MEFV innate immunity regulator, pyrin): IAGP from ClinVar PMID:10090880
- SLC34A1 (solute carrier family 34 member 1): IAGP from ClinVar PMID:25741868
- SLC4A1 (solute carrier family 4 member 1 (Diego blood group)): EXP from CTD PMID:23460825; IAGP from ClinVar; IAGP from ClinVar PMID:11149111; 5 more
- SLC4A4 (solute carrier family 4 member 4): EXP from CTD PMID:18614622; ISS from MouseDO | susceptibility, IAGP PMID:10545938
- TRRAP (transformation/transcription domain associated protein): IAGP from ClinVar

Further genes annotated to more specific terms (9):
- ATP6V1C2 (ATPase H+ transporting V1 subunit C2)
- CA2 (carbonic anhydrase 2)
- CLCN5 (Cl-/H+ antiporter 5)
- FBN1 (fibrillin 1)
- FOXI1 (forkhead box I1)
- KCNJ10 (potassium inwardly rectifying channel subfamily J member 10)
- SLC44A4 (solute carrier family 44 member 4)
- SLC4A2 (solute carrier family 4 member 2)
- WDR72 (WD repeat domain 72)

Identifier: DOID:14219
Parent terms: is a renal tubular transport disease; is a Acidoses
Child terms with annotated genes: proximal renal tubular acidosis (4); autosomal recessive osteopetrosis 3 (1); Distal Renal Tubular Acidosis (9)
